Organism: Saccharomyces cerevisiae S288C
Source: Gene Ontology annotations
Aspect: molecular function
Evidence codes: IBA biological aspect of ancestor; IDA direct assay; IEA electronic annotation; IMP mutant phenotype

Genes annotated directly (4):
- SEN54 (tRNA splicing endonuclease subunit SEN54): contributes to, IDA PMID:9200603
- SEN15 (Sen15p): contributes to, IDA PMID:9200603
- SEN34 (tRNA splicing endonuclease subunit SEN34): contributes to, IDA PMID:9200603; IBA | enables, IDA PMID:9200603; IMP PMID:9200603; IEA
- SEN2 (tRNA splicing endonuclease subunit SEN2): enables, IMP PMID:17352735; IMP PMID:2182322; IDA PMID:9200603; IEA; 1 more

Complexes and other annotated entities (1):
- tRNA-intron endonuclease complex: enables, IDA PMID:9200603

GO term: tRNA-intron lyase activity
Catalysis of the reaction: pretRNA = a 3'-half-tRNA molecule with a 5'-OH end + a 5'-half-tRNA molecule with a 2',3'-cyclic phosphate end + an intron with a 2',3'-cyclic phosphate and a 5'-hydroxyl terminus.
Identifier: GO:0000213
Synonyms: tRNA-intron endonuclease activity; tRNA-intron endoribonuclease activity
Parent terms: is a RNA endonuclease activity; is a tRNA-specific ribonuclease activity; is a phosphorus-oxygen lyase activity
